# paraxial mesoderm formation

Organism: Danio rerio
Source: ZFIN single-gene phenotypes, by affected structure or process
Aspect: biological process

The process that gives rise to the paraxial mesoderm. This process pertains to the initial formation of the structure from unspecified parts.

Genes whose perturbation gives this phenotype (2):
- def6a (DEF6 guanine nucleotide exchange factor a): (disrupted) WT + MO2-def6a ZDB-PUB-111115-2
- vsx1 (visual system homeobox 1 homolog, chx10-like): (process quality) WT + MO2-vsx1 ZDB-PUB-140123-18

Further genes annotated to more specific terms (2):
msgn1, snai1a

Identifier: GO:0048341
Parent terms: is a mesoderm formation; part of paraxial mesoderm morphogenesis
Child terms with annotated genes: paraxial mesodermal cell differentiation (2)
